# PLAGL1 (PLAG1 like zinc finger 1)

Organism: Homo sapiens
Source: ChEA3 tissue library, retina
Content: genes co-expressed with the factor in samples of this tissue

Co-expressed genes (299):
ARPC5, ITGBL1, PEAR1, ECM1, GPSM3, CLMP, TNFSF11, DAB2, UBA7, P4HA3, SPOCD1, ADAMTSL1, LIMS1, SRPX2, TPM4, RAP2C, EIF2AK4, DOCK1, SEC23IP, CREB3L2, SERPINE2, TRIM6, LMO7, STAT6, GBP3,
CFAP45, ELL2, EDEM1, TMEM255B, ERLIN1, SEC24D, NRP1, FST, RUNX2, ANTXR2, PCED1B, TWIST2, GALNT7, STARD13, BNC2, SLFN5, CMTM6, CDC42EP3, GLIPR1, HERC4, DSE, CEACAM19, IFI16, CCDC71L, SPMAP2L,
SLC26A4, ATP10A, TMOD3, PYROXD2, OR7E103P, TAF7L, SWAP70, BMAL2, FLT3LG, FAP, FAM114A1, MTMR11, OLFML3, POGLUT3, RAB13, SLC9D1, TRAF5, TIMP1, RP11-29H23.5, ACTR2, PRR5L, DDR2, IFI44, CDK2AP1, CSPG4,
TGFB1I1, CPOX, TMEM156, EDNRA, SAMD9L, CAPN2, NAV1, VEGFC, ANXA10, SH3RF3, CALHM2, MYOF, GDNF, POP1, MLPH, DCBLD1, MARCHF5, MSC, KCTD10, STEAP3, ATP8B2, SFRP1, PHLDA2, TP53, TEAD1,
ITGA10, FHL2, NEXN, LRRFIP1, UGDH, GNB4, PDLIM2, AK5, FN1, UBLCP1, KIAA1549L, ARHGAP22, STK17B, CKAP4, WNK4, PARVA, STAT2, GINS4, C1QTNF2, HTATSF1P2, SPATA18, RP11-703I16.3, GLRX, SRGAP2B, GCNT1,
UCN2, FXYD5, RUNX1, LIMA1, IGFBP6, PALM2AKAP2, ADGRL4, PAPSS2, ATP8B1, GBP1, VPS26A, TNFAIP6, PLAUR, SPRED3, ACTR3, ZDHHC20, CCDC190, PRAMEF2, SCN9A, C12orf75, CCBE1, CASP4, ANO10, TWIST1, LINC00933,
HGSNAT, TMEM44, PLAT, RPS27L, PCLAF, FRMD6, VIM, IKBIP, SDC1, AC098614.2, RP11-686D22.3, TRIM5, TMEM233, RP11-443P15.2, TAX1BP3, REEP3, MYLK2, MGST1, RHBDF1, FOXM1, CMKLR2, YY2, NMT2, DHFR2, CBR3,
GREM1, PARP9, TULP3, IGSF23, CORO1C, TMEM165, CLIC4, TMEM263, TPST2, LRP12, KLHL5, CREB3L1, TFDP1, CSAD, RASL11A, PPFIBP1, GLT8D2, WNT3, RAB10, IFNWP19, ITGB1, PDLIM7, ADAM9, ATP10D, NBPF10,
PDCD1LG2, ACVR1, SRPX, NSMAF, IL15RA, NR2F2, NAA50, MSRB3, RECQL, KLF2, LGALS1, COL13A1, ITGAE, CDH13, MR1, ZNF703, KCTD9, FAM107B, CASP6, ADCY6, BTN2A3P, STK38, NMU, PI4K2B, ANXA2,
UBQLNL, RP11-407N17.2, ATP5F1EP1, ZCCHC24, TWSG1, CPA3, ARPC2, SMCO2, LPIN1, GAS6, CTAGE1, MICALL2, MEMO1P1, ALX1, AXL, RP11-357E16.1, CAVIN1, INHBA, DIRC1, TNS2, ARSJ, NMI, CTTN, XKR3, PPP2R1B,
RSU1, MAP7D3, ITGA5, GLIPR2, STEAP1, MYLK, COL14A1, LEUTX, VCL, STARD5, ESM1, TRAM2, HTR7P1, GPX8, S100A16, SPATS2, PKD2, SLFN12, UBE2A, RDM1, SYNC, ANXA5, TPM2, HNRNPA1P59, MSN,
ANKLE2, SP110, RAD21L1, GIT2, CASP1, SERINC2, QSOX1, WNT5B, CST2, PRDX4P1, TLR6, NPHP3, REXO2, MMP2, EMP3, VTI1A, BEND3P1, TRBV12-4, HAPLN1, NPM1P9, PRAMEF11, TRABD2B, FOXA1, NT5C1B
